microRNA set: NEBL
Species: Homo sapiens
Database: miEAA, miRTarBase mature

microRNAs (15):
- hsa-miR-125b-5p
- hsa-miR-140-3p
- hsa-miR-3156-3p
- hsa-miR-3162-3p
- hsa-miR-324-5p
- hsa-miR-4301
- hsa-miR-4475
- hsa-miR-4477b
- hsa-miR-4684-5p
- hsa-miR-6507-3p
- hsa-miR-6883-3p
- hsa-miR-6892-5p
- hsa-miR-7845-5p
- hsa-miR-7856-5p
- hsa-miR-942-5p
